GO term: glycoprotein complex
Species: Dictyostelium discoideum
Database: Gene Ontology annotations
Description: A protein complex containing at least one glycosylated protein, may be held together by both covalent and noncovalent bonds.
Identifier: GO:0090665
Parent terms: is a protein-containing complex
Aspect: cellular component
Evidence codes: IDA direct assay

Genes annotated directly (4):
- cotC (spore coat protein SP60): part of, IDA (part of spore wall) PMID:8662961
- cotB (spore coat protein SP70): part of, IDA (part of spore wall) PMID:8662961
- pspB (prespore protein): part of, IDA (part of spore wall) PMID:7693675; IDA (part of spore wall) PMID:8662961
- cotA (spore coat protein sp96): part of, IDA (part of spore wall) PMID:7844172; IDA (part of spore wall) PMID:8662961
